Organism: Macaca mulatta
Source: Gene Ontology annotations
Aspect: molecular function
Evidence codes: IBA biological aspect of ancestor; IEA electronic annotation

Genes annotated directly (2):
- POP5: enables, IBA; IEA
- RPP38: enables, IBA; IEA

Genes annotated directly: enables, IEA (5):
POP1 POP4 POP7 RPP30 RPP40

GO term: ribonuclease P RNA binding
Binding to RNA subunit of ribonuclease P.
Identifier: GO:0033204
Synonyms: RNase P RNA binding
Parent terms: is a RNA binding
